# DNA replication checkpoint signaling

Organism: Danio rerio
Source: ZFIN single-gene phenotypes, by affected structure or process
Aspect: biological process

A signal transduction process that contributes to a DNA replication checkpoint, that prevents the initiation of nuclear division until DNA replication is complete, thereby ensuring that progeny inherit a full complement of the genome.

Genes whose perturbation gives this phenotype (1):
- ticrr (TopBP1-interacting, checkpoint, and replication regulator): (disrupted) ticrr<hi1573Tg/hi1573Tg> ZDB-PUB-100119-22

Identifier: GO:0000076
Synonyms: DNA replication checkpoint; signal transduction involved in DNA replication checkpoint
Parent terms: is a DNA integrity checkpoint signaling
